Compound: SECOBARBITAL
Species: Homo sapiens
Database: Probes & Drugs

Targets (28):
- CHRNA4 (cholinergic receptor nicotinic alpha 4 subunit): antagonist
- CHRNA7 (cholinergic receptor nicotinic alpha 7 subunit): antagonist
- GABRA1 (gamma-aminobutyric acid type A receptor subunit alpha1): positive allosteric modulator; drug target
- GABRA2 (gamma-aminobutyric acid type A receptor subunit alpha2): positive allosteric modulator; drug target
- GABRA3 (gamma-aminobutyric acid type A receptor subunit alpha3): positive allosteric modulator; drug target
- GABRA4 (gamma-aminobutyric acid type A receptor subunit alpha4): positive allosteric modulator; drug target
- GABRA5 (gamma-aminobutyric acid type A receptor subunit alpha5): positive allosteric modulator; drug target
- GABRA6 (gamma-aminobutyric acid type A receptor subunit alpha6): positive allosteric modulator; drug target
- GABRB1 (gamma-aminobutyric acid type A receptor subunit beta1): positive allosteric modulator; drug target
- GABRB2 (gamma-aminobutyric acid type A receptor subunit beta2): positive allosteric modulator; drug target
- GABRB3 (gamma-aminobutyric acid type A receptor subunit beta3): positive allosteric modulator; drug target
- GABRD (gamma-aminobutyric acid type A receptor subunit delta): positive allosteric modulator; drug target
- GABRE (gamma-aminobutyric acid type A receptor subunit epsilon): positive allosteric modulator; drug target
- GABRG1 (gamma-aminobutyric acid type A receptor subunit gamma1): positive allosteric modulator; drug target
- GABRG2 (gamma-aminobutyric acid type A receptor subunit gamma2): positive allosteric modulator; drug target
- GABRG3 (gamma-aminobutyric acid type A receptor subunit gamma3): positive allosteric modulator; drug target
- GABRP (gamma-aminobutyric acid type A receptor subunit pi): positive allosteric modulator; drug target
- GABRQ (gamma-aminobutyric acid type A receptor subunit theta): positive allosteric modulator; drug target
- GRIA2 (glutamate ionotropic receptor AMPA type subunit 2): antagonist
- GRIK2 (glutamate ionotropic receptor kainate type subunit 2): antagonist
- GRIN1 (glutamate ionotropic receptor NMDA type subunit 1): antagonist
- GRIN2A (glutamate ionotropic receptor NMDA type subunit 2A): antagonist
- GRIN2B (glutamate ionotropic receptor NMDA type subunit 2B): antagonist
- GRIN2C (glutamate ionotropic receptor NMDA type subunit 2C): antagonist
- GRIN2D (glutamate ionotropic receptor NMDA type subunit 2D): antagonist
- GRIN3A (glutamate ionotropic receptor NMDA type subunit 3A): antagonist
- GRIN3B (glutamate ionotropic receptor NMDA type subunit 3B): antagonist
- MMP9 (matrix metallopeptidase 9): cellular pActivity 5.58
